hyperinsulinism
Mus musculus, Rat Genome Database disease ontology annotations

A syndrome with excessively high INSULIN levels in the BLOOD. It may cause HYPOGLYCEMIA. Etiology of hyperinsulinism varies, including hypersecretion of a beta cell tumor (INSULINOMA); autoantibodies against insulin (INSULIN ANTIBODIES); defective insulin receptor (INSULIN RESISTANCE); or overuse of exogenous insulin or HYPOGLYCEMIC AGENTS.

Identifier: DOID:2018
Synonyms: Compensatory Hyperinsulinemia; Endogenous Hyperinsulinism; Exogenous Hyperinsulinism; Hyperinsulinemia
Parent terms: is a endocrine pancreas disease; is a syndrome; is a glucose metabolism disease
Child terms with annotated genes: Congenital Hyperinsulinism (8); Insulin Resistance (338)
Evidence codes: IAGP association of genotype and phenotype; IEP expression pattern; IGI genetic interaction; IMP mutant phenotype; ISO sequence orthology

Genes annotated directly (71):
- Abcc8 (ATP-binding cassette, sub-family C member 8): ISO from ClinVar PMID:10194514; ISO from ClinVar PMID:10202168; ISO PMID:16416420; 2 more | susceptibility, ISO PMID:12199344
- Adcyap1 (adenylate cyclase activating polypeptide 1): IMP PMID:14742740
- Adipoq (adiponectin, C1Q and collagen domain containing): ISO PMID:16414018
- Adipor1 (adiponectin receptor 1): ISO PMID:16326833
- Adipor2 (adiponectin receptor 2): ISO PMID:16326833
- Adm (adrenomedullin): ISO PMID:15789277
- Adra1b (adrenergic receptor, alpha 1b): susceptibility, IAGP PMID:14581480
- Adrb3 (adrenergic receptor, beta 3): IEP PMID:11014217
- Agt (angiotensinogen): ISO PMID:16713443
- Agtr1a (angiotensin II receptor, type 1a): ISO PMID:16565309
- Asxl2 (ASXL transcriptional regulator 2): ISO from ClinVar PMID:27693232
- Bbs1 (Bardet-Biedl syndrome 1): IMP PMID:33722691
- Brd2 (bromodomain containing 2): IMP PMID:19883376
- Ccl2 (C-C motif chemokine ligand 2): ISO PMID:17180354; ISO from CTD PMID:29035695
- Cd163 (CD163 antigen): ISO from CTD PMID:29035695
- Cd40 (CD40 antigen): ISO from CTD PMID:29035695
- Cd68 (CD68 antigen): ISO from CTD PMID:29035695
- Cdkn1c (cyclin dependent kinase inhibitor 1C): ISO PMID:11723059
- Col3a1 (collagen, type III, alpha 1): ISO from CTD PMID:20836762
- Ddc (dopa decarboxylase): ISO PMID:16403819
- Fanca (Fanconi anemia, complementation group A): ISO from CTD PMID:22482891
- Fancc (Fanconi anemia, complementation group C): ISO from CTD PMID:22482891
- Fbn1 (fibrillin 1): ISO from CTD PMID:20836762
- Foxa2 (forkhead box A2): IAGP PMID:11445544
- Gcg (glucagon): ISO from CTD PMID:3019152
- Gck (glucokinase): ISO from ClinVar PMID:19884385; ISO PMID:9435328
- Gfpt1 (glutamine fructose-6-phosphate transaminase 1): ISO PMID:16555472
- Gip (gastric inhibitory polypeptide): ISO PMID:8059006
- Glud1 (glutamate dehydrogenase 1): IGI PMID:20670938; ISO PMID:10636977; ISO from ClinVar PMID:25741868; 1 more
- Gpx1 (glutathione peroxidase 1): ISO from CTD PMID:15184668
- Hmbs (hydroxymethylbilane synthase): ISO from ClinVar PMID:11013452
- Hmox1 (heme oxygenase 1): ISO from CTD PMID:19171794
- Hnf4a (hepatic nuclear factor 4, alpha): IMP PMID:17407387; ISO from ClinVar PMID:16917892
- Hp (haptoglobin): ISO PMID:17598972
- Il6 (interleukin 6): ISO PMID:19375766
- Ins2 (insulin II): ISO from CTD PMID:2991050; ISO PMID:9667398
- Insr (insulin receptor): IAGP PMID:21549686; IMP PMID:10949030; ISO from CTD PMID:10949030; 1 more
- Ireb2 (iron responsive element binding protein 2): ISO PMID:25385842
- Irs1 (insulin receptor substrate 1): ISO from CTD PMID:19734900
- Itgam (integrin alpha M): ISO from CTD PMID:29035695
- Kcnj11 (potassium inwardly rectifying channel, subfamily J, member 11): ISO from ClinVar PMID:11318841; ISO PMID:15998776; ISO PMID:16416420; 1 more
- Lep (leptin): ISO PMID:22948215; ISO from CTD PMID:9826672
- Lepr (leptin receptor): ISO from CTD PMID:15093691; ISO PMID:26537785
- Lipc (lipase C, hepatic type): ISO PMID:11095452; ISO PMID:1592086; ISO PMID:7047662
- Lta (lymphotoxin A): ISO PMID:9726033
- Mc4r (melanocortin 4 receptor): ISO from CTD PMID:23251400
- Mgrn1 (mahogunin, ring finger 1): IAGP PMID:16638826
- Mrc1 (mannose receptor, C type 1): ISO from CTD PMID:29035695
- Mttp (microsomal triglyceride transfer protein): susceptibility, ISO PMID:11849654
- Nars1 (asparaginyl-tRNA synthetase 1): ISO from ClinVar
- Neil1 (nei endonuclease VIII-like 1 (E. coli)): ISO from CTD PMID:16446448
- Nos3 (nitric oxide synthase 3, endothelial cell): ISO from CTD PMID:19008412
- Npy5r (neuropeptide Y receptor Y5): ISO PMID:15187000
- Nsd1 (nuclear receptor-binding SET-domain protein 1): ISO from ClinVar
- Parl (presenilin associated, rhomboid-like): ISO PMID:15729572
- Pfkfb1 (6-phosphofructo-2-kinase/fructose-2,6-biphosphatase 1): ISO PMID:9705027
- Pik3ca (phosphatidylinositol-4,5-bisphosphate 3-kinase catalytic subunit alpha): ISO from ClinVar PMID:22209294
- Pklr (pyruvate kinase liver and red blood cell): IEP PMID:14766002
- Prkcd (protein kinase C, delta): ISO PMID:8826977
- Prkcq (protein kinase C, theta): ISO PMID:8826977
- Pten (phosphatase and tensin homolog): ISO PMID:18421022
- Ptpn1 (protein tyrosine phosphatase, non-receptor type 1): ISO PMID:19011046; ISO from CTD PMID:28899902
- Ptprf (protein tyrosine phosphatase receptor type F): ISO PMID:11309481
- Rbp4 (retinol binding protein 4, plasma): onset, ISO PMID:25233041
- Rps6kb1 (ribosomal protein S6 kinase B1): ISO PMID:15692808
- Scd1 (stearoyl-Coenzyme A desaturase 1): ISO PMID:16284748
- Slc27a1 (solute carrier family 27 (fatty acid transporter), member 1): ISO PMID:15281014
- Tnf (tumor necrosis factor): ISO from CTD PMID:29035695
- Tsc22d3 (TSC22 domain family, member 3): ISO from CTD PMID:22556341
- Txnip (thioredoxin interacting protein): susceptibility, IAGP PMID:15047687
- Ucp2 (uncoupling protein 2 (mitochondrial, proton carrier)): ISO from ClinVar PMID:25741868

Shown not to apply (1):
- Parl : no association, ISO PMID:19185381

Further genes annotated to more specific terms (292):
Abca1, Acaca, Acacb, Acadvl, Acat2, Ace, Acp1, Acsl1, Acsm3, Adora1, Adrb2, Agtr2, Ahr, Ahsg, Akp3, Aldh2, Aldoa, Alms1, Alox15, Alpl, Ankrd26, Apln, Apoa1, Apoa2, Apoa5,
Apob, Apoc1, Apoc3, Apom, Ar, Arg1, Arid1b, As3mt, Atm, Atp12a, Atp1a2, Atp2a2, Bad, Bax, Bche, Bcl2, Bdkrb1, Bdnf, Bglap, Bscl2, C1ra, C1rb, C3, Capn10, Casp1,
Casp3, Casp8, Cat, Cav1, Cavin1, Cblb, Cck, Ccl5, Cd36, Cd40lg, Cela2a, Cers1, Cfb, Chek2, Ciita, Cnr1, Cntf, Coq2, Cpb2, Cpe, Crp, Cst3, Ctf1, Cyba, Cyp11b2,
Cyp2r1, Cyp7a1, Ddr1, Dgat1, Dgat2, Dio2, Drd1, Dyrk1b, Ech1, Egfr, Enpp1, Ephx2, Esr1, Esr2, F3, F7, Fabp2, Fabp3, Fabp4, Fadd, Fas, Fasn, Fgf15, Fgf21, Fis1,
Foxc2, Foxo1, Fto, Fxn, G6pc1, G6pdx, Gch1, Gckr, Ggt1, Gh, Ghrl, Gnas, Gnb3, Gpam, Gpr17, Gpx3, Grk2, Gsn, Gsta4, Gstm1, Gucy2c, Gys1, Hadh, Hamp, Hbb-b1,
Hdac3, Hgf, Hmga1, Hmgcr, Hnf1a, Hsd11b1, Hspd1, Htr2a, Htr2c, Icam1, Idh2, Igf2, Igf2bp2, Igfals, Igfbp2, Igfbp3, Igfbp6, Igfbp7, Ikbkb, Il18, Il1b, Il6ra, Il7, Inppl1, Ins1,
Irs2, Itgav, Kcnmb1, Kcnt2, Kl, Klf11, Klf14, Klk1, Lbp, Ldlr, Lipe, Lipg, Lmna, Lpin1, Lpl, Lrp6, Lrpap1, Lta4h, Map2k2, Mapk3, Metrnl, Mettl14, Mfn2, Mif, Mir122,
Mir125a, Mir155, Mlxipl, Mlycd, Mtmr9, n-TUtca2, Nampt, Nfe2l2, Ngf, Nlrp3, Nnmt, Nos2, Nox1, Nppb, Nr1h3, Nr1h4, Nr1i2, Nr1i3, Nr4a1, Nr4a3, Nus1, Pck1, Pcsk9, Pde9a, Pdx1,
Pik3r1, Pla2g1b, Pla2g4a, Pla2g6, Pla2g7, Plac8, Plat, Plekhs1, Plin2, Pltp, Pmch, Pold1, Pon1, Ppara, Ppard, Pparg, Ppargc1a, Ppargc1b, Ppp1r3a, Prdx3, Prkaa1, Prkaa2, Prkar1a, Prkcb, Prkci,
Prkcz, Prkd1, Prl, Prmt7, Ptgds, Ptgis, Ptgs2, Ptk2b, Pyy, Rb1, Reg1, Rela, Retn, Rrad, Scg3, Selenop, Selp, Serpina12, Serpine1, Serpinf1, Shbg, Shc1, Sim1, Sirt1, Sirt3,
Sirt4, Sis, Slc27a4, Slc2a1, Slc2a3, Slc2a4, Slc2a9, Snapc4, Soat2, Socs1, Socs3, Sod2, Sod3, Sorbs1, Sox6, Sqstm1, Srebf1, Srebf2, Stk11, Sts, Syn1, Tbc1d4, Tcf7l2, Tfap2b, Tgfb1,
Thbd, Tlr2, Tlr4, Tnfrsf11b, Tnfrsf1a, Trf, Trib3, Trp53inp1, Tsc1, Ucp1, Ucp3, Vcam1, Vdr, Vegfa, Vwf, Xbp1, Zc3h10
